# diphosphate metabolic process

Organism: Rattus norvegicus
Source: Gene Ontology annotations
Aspect: biological process
Evidence codes: ISO sequence orthology

The chemical reactions and pathways involving diphosphate, the anion or salt of diphosphoric acid.

Genes annotated directly: involved in, ISO (5):
- Ppa2 (inorganic pyrophosphatase 2)
- Enpp1 (ectonucleotide pyrophosphatase/phosphodiesterase 1)
- Sp7 (Sp7 transcription factor)
- Ankh (ANKH inorganic pyrophosphate transport regulator)
- Fgfr1 (Fibroblast growth factor receptor 1)

Identifier: GO:0071344
Synonyms: pyrophosphate metabolism
Parent terms: is a phosphorus metabolic process; is a oxoacid metabolic process
